GO0005249 voltage gated potassium channel activity
Rattus norvegicus, miEAA, miRWalk GO mature

microRNAs (4):
rno-miR-1-3p, rno-miR-133a-3p, rno-miR-146a-5p, rno-miR-128-3p
